Cell type: T cell, Lung, Lung Cancer
Species: Mus musculus
Database: CellMarker 2.0
Cell Ontology: CL:0000084
Papers: Picturing of the Lung Tumor Cellular Composition by Multispectral Flow Cytometry. Frontiers in immunology 2022 (PMID 35145525)
Tissue: Lung
Condition: Lung Cancer

Marker genes (3):
- Cd3e (CD3 antigen, epsilon polypeptide): reported as CD3; experiment (PMID 35145525)
- Ptprc (protein tyrosine phosphatase receptor type C): experiment (PMID 35145525)
- Thy1 (thymus cell antigen 1, theta): reported as CD90; experiment (PMID 35145525)
